PMC2749695__F4
Homo sapiens, Harmonizome dataset PFOCR Pathway Figure Associations 2023

Guanylyl cyclase C in colorectal cancer: susceptibility gene and potential therapeutic target (Pathway Figure Optical Character Recognition, )

Study: PMC2749695
Link: https://pfocr.wikipathways.org/figures/PMC2749695__F4.html
Set type: pathway

Genes (7):
- APC (APC regulator of Wnt signaling pathway)
- BMPR1A (bone morphogenetic protein receptor type 1A)
- MDM2 (MDM2 proto-oncogene)
- MTOR (mechanistic target of rapamycin kinase)
- MYC (MYC proto-oncogene, bHLH transcription factor)
- PTEN (phosphatase and tensin homolog)
- RHEB (Ras homolog, mTORC1 binding)
